Term: T-cell non-Hodgkin lymphoma
Species: Homo sapiens
Database: DISEASES (Jensen lab), knowledge channel; confidence from 1 to 5
Description: A non-Hodgkin lymphoma of T-cell lineage.
Identifier: DOID:0081312
Synonyms: T-Cell Lymphoma; T-Cell Lymphomas
Parent terms: is a non-Hodgkin lymphoma
Child terms with annotated genes: mature T-cell and NK-cell lymphoma (5); peripheral T-cell lymphoma (5)

Genes annotated directly (5):
- ACTB (actin beta): confidence 2, AmyCo
- ACTG1 (actin gamma 1): confidence 2, AmyCo
- KRT1 (keratin 1): confidence 3, AmyCo
- KRT14 (keratin 14): confidence 3, AmyCo
- KRT5 (keratin 5): confidence 3, AmyCo
